programmed cell death
Escherichia coli K-12, Gene Ontology annotations

A process which begins when a cell receives an internal or external signal and activates a series of biochemical events (signaling pathway). The process ends with the death of the cell.

Identifier: GO:0012501
Parent terms: is a cell death
Child terms with annotated genes: autolysis (2)
Aspect: biological process
Evidence codes: IMP mutant phenotype

Genes annotated directly (4):
- shoB (toxic peptide ShoB): acts upstream of or within, IMP PMID:18710431
- ibsC (toxic peptide IbsC): acts upstream of or within, IMP PMID:18710431
- ibsE (toxic peptide IbsE): acts upstream of or within, IMP PMID:18710431
- ibsA (toxic peptide IbsA): acts upstream of or within, IMP PMID:18710431

Further genes annotated to more specific terms (2):
- ortT (orphan toxin OrtT)
- cbtA (cytoskeleton-binding toxin CbtA)
